Disease: cystitis
Species: Xenopus laevis
Database: Alliance of Genome Resources disease annotations
Description: A bladder disease that is characterized by inflammation of the bladder.
Identifier: DOID:1679
Synonyms: Cystitides
Parent terms: is a bladder disease
Child terms with annotated genes: interstitial cystitis (14)
Evidence codes: IEA electronic annotation

Associated genes (3):
- muc2.L (mucin 2, oligomeric mucus/gel-forming L homeolog): marker via orthology, IEA based on MUC2 (Hsa)
- muc5ac.L (mucin 5AC, oligomeric mucus/gel-forming L homeolog): marker via orthology, IEA based on MUC5AC (Hsa)
- muc5ac.S (mucin 5AC, oligomeric mucus/gel-forming S homeolog): marker via orthology, IEA based on MUC5AC (Hsa)

Further genes annotated to more specific terms (14):
- adrb2.L (adrenoceptor beta 2 L homeolog)
- adrb2.S (adrenoceptor beta 2 S homeolog)
- crp.2.L (C-reactive protein, pentraxin-related, gene 2 L homeolog)
- crp.2.S (C-reactive protein, pentraxin-related, gene 2 S homeolog)
- crp.4.L (C-reactive protein, pentraxin-related, gene 4 L homeolog)
- crp.L (C-reactive protein, pentraxin-related L homeolog)
- csf1.S (colony stimulating factor-1 S homeolog)
- mki67.L (marker of proliferation Ki-67 L homeolog)
- mki67.S (marker of proliferation Ki-67 S homeolog)
- mtor.L (mechanistic target of rapamycin kinase L homeolog)
- ngf.L (nerve growth factor L homeolog)
- ngf.S (nerve growth factor S homeolog)
- vcam1.L (vascular cell adhesion molecule 1 L homeolog)
- vcam1.S (vascular cell adhesion molecule 1 S homeolog)
